Organism: Homo sapiens
Source: Gene Ontology annotations
Aspect: molecular function
Evidence codes: IBA biological aspect of ancestor; IDA direct assay; IEA electronic annotation; TAS traceable author statement

Genes annotated directly (5):
- ALDH1A1 (aldehyde dehydrogenase 1 family member A1): enables, TAS PMID:1709013
- AR: enables, IDA (part of androgen receptor signaling pathway; part of positive regulation of transcription by RNA polymerase II) PMID:12799378; IDA PMID:25091737; IDA PMID:3353726
- SHBG (sex hormone binding globulin): enables, TAS PMID:2587256; IBA
- SLC39A9 (solute carrier family 39 member 9): enables, IDA PMID:28219737; IDA PMID:34555425
- TSPO (translocator protein): enables, IEA

GO term: androgen binding
Binding to an androgen, a male sex hormone.
Identifier: GO:0005497
Parent terms: is a hormone binding
